Organism: Homo sapiens
Source: Enrichr library ARCHS4 TFs Coexp
Set type: genes whose expression correlates most with the named gene across public RNA-seq samples
Resource: http://amp.pharm.mssm.edu/archs4

Genes (299):
PURB, OSGIN2, KDM5C, DIDO1, MYCBP2, BAZ2A, PPP4R3A, DDX17, MYPN, CAB39, CASP12, CD5, PKD1P1, TRRAP, ZDHHC5, CTD-2192J16.24, SUPT6H, MED13, YPEL2, UBR3, NEB, SETD1B, NCOA2, ZBTB1, TAB2,
ANKRD18EP, ZZEF1, RELL1, TNKS2, MED12, CH17-472G23.4, PHF3, ESYT2, KLHL41, RNF11, TIMP1, SEPTIN9, PPP1R3A, PTPRJ, STIM2, MED13L, DNAJC13, RP11-39C10.1, USP24, SNX18, IL10RA, USP19, MLLT6, CTD-2207O23.3, PCNX3,
UBR4, LRRC37A15P, SBF1, SF1, NFKB2, TMC8, USP38, SLC35D3, JAK1, MYO9B, SVIL, NOTCH2, RASSF5, ZXDB, DYRK1A, SOS2, SMAD6, EFR3A, CACNA1S, GRK2, KLF13, DENND4C, WIPF1, MSN, SUN2,
PPP1R3D, NUP153, BLTP2, ATXN7, HUWE1, IL4R, DMXL1, BRD2, ASXL2, SGPP1, MYO18A, NUFIP2, NRAP, CA3, ETS1, KMT2D, OTUD4, USP13, TAS2R20, NEK7, WNK1, CARD11, MYBPC1, NCKAP1L, FAM91A1,
ANAPC2, PDE4D, ATP2A2, MARF1, MBNL1, FMO4, GRAPL, TAP2, MAPKAPK2, SNRK, PER1, VPS13C, DOCK2, TRAPPC10, PLEKHF2, ZNF592, UBQLN1, RP11-488L18.4, NR3C2, ATG2B, SSH2, LRRC30, ZDHHC20, GNA13, ZFP91,
ADCY7, RLIM, PCYT1A, FYCO1, DCAF6, CHD3, CNOT1, TEKTIP1, EIF4B, RALGAPB, TBC1D4, SETX, DCAF8, ATM, PLEKHA2, HIVEP2, BIVM-ERCC5, ICE1, ATXN1L, MAP3K3, LNPEP, RP11-686D22.10, CDKN1B, ZBED6, ATP2A3,
SETD7, ECPAS, PRPF8, TRIP12, VWA8, SP1, CYLD, PCNX1, CMYA5, FOSL2, ANXA6, TPT1, PCGF5, NR3C1, TMX4, KDM2A, MYH9, RAPGEF1, MYOT, MCL1, MGAT5, PIK3R1, PPP1R9B, KIF13A, DENND5A,
RANBP2, UBR5, TACC1, CH507-42P11.8, NSD1, ELK4, RP11-564A8.8, ERBIN, IQGAP1, SMG1, ZBTB18, TEP1, UBTF, EXOC8, FBRS, TLN1, TXLNB, XXBAC-B562F10.11, PACS1, DNASE1L1, ITGA4, KHNYN, KLF2, ARHGEF18, PIK3CA,
BIRC6, EHBP1L1, AHNAK, NFKB1, ZC3H11A, SMCR8, VPS13D, CTB-133G6.1, CTCF, TRANK1, SRRM2, AKAP13, SLK, FLII, CTAGE6, OGDH, PPP1R15B, DNAH1, MBD2, BLTP1, IGF2R, GVINP1, ATP11B, ZNF217, KLF9,
TGOLN2, JADE2, RASA3, NUP210, SPOPL, GCNT1P1, WDR81, HTT, FAM53B, AC013264.1, HIPK1, POLG, HERC1, PPP6R1, STK4, CYTH1, GEM, ARRDC2, SEC16A, SMARCA2, CCDC88C, RORA, ARHGEF1, PPP1R3C, CDYL2,
BTBD1, AC000078.5, ISY1-RAB43, STRN, BCL2, CSRNP1, ADAR, NT5C1A, RNF169, SP3, HECTD1, ITSN2, USP36, ASXL1, PURA, MAP3K1, PIEZO1, DOCK10, RP11-766F14.2, XIRP2, MEF2D, DDX6, ZNF710, ZNF572, CEP350,
NOP9, HAPSTR1, PNKDP1, PPTC7, MAFK, ARFGEF2, CUL9, OBSCN, DENND11, GPD1L, KDM7A, CHD2, JOSD1, CTDSP2, XPO4, UBE3C, CEP120, NR1D2, RBL2, NLRC5, KAT6A, PRDM2, UHMK1, RPTOR

Set: ZXDA human tf ARCHS4 coexpression
